Liddle syndrome
Mus musculus, Alliance of Genome Resources disease annotations

A renal tubular transport disease that is characterized by hypertension and hypokalemia caused by dysregulation of epithelial sodium channels causing over expression of the channel.

Identifier: DOID:0050477
Synonyms: Liddle's syndrome; LIDLS; pseudoaldosteronism
Parent terms: is a syndrome; is a renal tubular transport disease
Evidence codes: IEA electronic annotation; TAS traceable author statement

Associated genes (8):
- Hecw1 (HECT, C2 and WW domain containing E3 ubiquitin protein ligase 1): implicated via orthology, IEA based on RSP5 (Sce)
- Itch (itchy, E3 ubiquitin protein ligase): implicated via orthology, IEA based on RSP5 (Sce)
- Nedd4 (neural precursor cell expressed, developmentally down-regulated 4): implicated via orthology, IEA based on RSP5 (Sce)
- Nedd4l (neural precursor cell expressed, developmentally down-regulated gene 4-like): implicated via orthology, IEA based on RSP5 (Sce)
- Scnn1a (sodium channel, nonvoltage-gated 1 alpha): implicated via orthology, IEA based on SCNN1A (Hsa)
- Scnn1b (sodium channel, nonvoltage-gated 1 beta): implicated, TAS (Scnn1b<tm1.1Ipt>) PMID:10589691 | implicated via orthology, IEA based on SCNN1B (Hsa)
- Scnn1g (sodium channel, nonvoltage-gated 1 gamma): implicated via orthology, IEA based on SCNN1G (Hsa)
- Wwp2 (WW domain containing E3 ubiquitin protein ligase 2): implicated via orthology, IEA based on RSP5 (Sce)
